Organism: Homo sapiens
Source: miEAA, miRPathDB GO Molecular function mature

microRNAs (2):
hsa-miR-210-3p, hsa-miR-4708-3p

microRNA set: microtubule plus-end binding
